# aggresome assembly

Organism: Sus scrofa
Source: Gene Ontology annotations
Aspect: biological process
Evidence codes: IEA electronic annotation

The aggregation, arrangement and bonding together of a set of components to form an aggresome; requires the microtubule cytoskeleton and dynein.

Genes annotated directly (2):
- UBD (ubiquitin D): involved in, IEA
- HDAC6 (histone deacetylase 6): involved in, IEA

Identifier: GO:0070842
Parent terms: is a inclusion body assembly
